GO term: positive regulation of JNK cascade
Species: Xenopus tropicalis
Database: Gene Ontology annotations
Description: Any process that activates or increases the frequency, rate or extent of signal transduction mediated by the JNK cascade.
Identifier: GO:0046330
Synonyms: up regulation of JNK cascade; up-regulation of JNK cascade; upregulation of JNK cascade
Parent terms: is a positive regulation of MAPK cascade; is a regulation of JNK cascade
Regulates: positively regulates JNK cascade
Aspect: biological process
Evidence codes: IBA biological aspect of ancestor; IEA electronic annotation; ISS sequence or structural similarity

Genes annotated directly (2):
- sh3rf1 (SH3 domain containing ring finger 1): acts upstream of or within, ISS | involved in, IBA
- wnt11 (Wnt family member 11): acts upstream of or within, ISS

Genes annotated directly: acts upstream of or within, IEA (7):
ern2, traf4, tnfrsf19, eda2r, edar, ern1, tlr3

Genes annotated directly: involved in, IBA (13):
- gadd45b (growth arrest and DNA damage inducible beta)
- taok3 (TAO kinase 3)
- rassf2 (Ras association domain family member 2)
- wnt7c (wingless-type MMTV integration site family, member 7c)
- taok1 (TAO kinase 1)
- sh3rf2 (SH3 domain containing ring finger 2)
- gadd45g (growth arrest and DNA damage inducible gamma)
- wnt7a (Wnt family member 7A)
- tpd52l1 (tumor protein D52 like 1)
- sh3rf3 (SH3 domain containing ring finger 3)
- wnt7b (Wnt family member 7B)
- taok2 (TAO kinase 2)
- gadd45a (growth arrest and DNA damage inducible alpha)
